Organism: Homo sapiens
Source: Harmonizome dataset Pathway Commons Protein-Protein Interactions
Set type: interacting protein
Association: protein-protein associations from low-throughput or high-throughput protein-protein interaction data
Measurement: association by data aggregation

Genes (707):
AAK1, AAMP, ACAT1, ACTA2, ACTB, ACTBL2, ADAR, ADARB1, ADCY5, AGL, AGO1, AGO2, AGO3, AHCY, AHSA1, AIFM1, ALB, ALDH1B1, ALDH3A2, ALYREF, AMPD1, ANK2, ANKFY1, APOBEC3B, ARG1,
ARNT, ASPH, ATG16L1, ATG3, ATG4A, ATG4B, ATG7, ATP1A1, ATP5F1A, ATP5F1B, ATP6V1G2, AZGP1, BAG4, BCL2L2-PABPN1, BEND5, BMI1, BUB3, BYSL, C18orf32, C19orf53, C1QBP, CAD, CALR, CAND1, CANX,
CAPRIN1, CAPZB, CARM1, CCDC59, CCT2, CCT3, CCT4, CCT5, CCT6A, CCT7, CCT8, CDC5L, CDSN, CELF1, CENPV, CFL1, CHTOP, CIRBP, CIZ1, CKAP4, CKB, CLINT1, CLTC, CLTCL1, CMAS,
CNBP, COPB1, COPS5, COXFA4, CPSF6, CPSF7, CSNK2A1, CSNK2A2, CSTA, CSTB, CSTF2, CTPS1, CTSA, CUL1, CUL3, CYP2C8, DAP3, DARS1, DAZAP1, DCUN1D1, DDX1, DDX17, DDX18, DDX20, DDX21,
DDX24, DDX3X, DDX3Y, DDX5, DDX6, DENND3, DGAT2L7P, DHX15, DHX30, DHX36, DHX8, DHX9, DLAT, DLD, DLST, DNAJA1, DNAJC10, DNAJC7, DNAJC9, DOCK7, DOK1, DOK7, DPF2, DSG1, DSG4,
DSP, DUS3L, DUT, DYNC1H1, DYNC1LI1, EBNA1BP2, EED, EEF1A1, EEF1A2, EEF1B2, EEF1G, EEF2, EFTUD2, EIF2AK2, EIF2S1, EIF2S2, EIF2S3, EIF4A1, EIF5A, EIF5A2, ELAVL1, ENO1, ENO2, EPRS1, ERH,
ERI1, ESRP2, EWSR1, EXOSC2, EXOSC3, F8, FASN, FAU, FBL, FLG2, FLNC, FOXK1, FOXK2, FTO, FTSJ3, FUBP1, FUBP3, FUS, FYCO1, G3BP1, G3BP2, GABARAP, GABARAPL2, GAPDH, GARS1,
GART, GFAP, GM2A, GMDS, GMPS, GPC6, GPI, GRB2, GRB7, GRSF1, GRWD1, GSTP1, GTF3C3, GTPBP4, GUCY2F, H1-0, H1-10, H1-2, H1-4, H2AC4, H2BC13, H2BC21, H4C6, HACD3, HADHA,
HADHB, HDLBP, HEXIM1, HNRNPA0, HNRNPA1, HNRNPA2B1, HNRNPA3, HNRNPAB, HNRNPC, HNRNPCL1, HNRNPD, HNRNPDL, HNRNPF, HNRNPH1, HNRNPH2, HNRNPH3, HNRNPK, HNRNPL, HNRNPLL, HNRNPM, HNRNPR, HNRNPU, HNRNPUL1, HNRNPUL2, HSD17B10,
HSP90AA1, HSP90AA2P, HSP90AB1, HSP90AB2P, HSP90B1, HSPA1B, HSPA1L, HSPA4, HSPA4L, HSPA5, HSPA6, HSPA7, HSPA8, HSPA9, HSPB1, HSPD1, HSPE1, HSPH1, HYOU1, IGF2BP1, IGF2BP2, IGF2BP3, ILF2, ILF3, IMP3,
IMPDH2, IPO5, IQCB1, IQCH, IQGAP2, IQSEC1, IRGQ, IRS4, JUP, KARS1, KEAP1, KHDRBS1, KHSRP, KLHL12, KPNA2, KRT1, KRT10, KRT13, KRT14, KRT16, KRT2, KRT24, KRT27, KRT3, KRT31,
KRT33B, KRT35, KRT5, KRT6A, KRT6B, KRT6C, KRT71, KRT75, KRT76, KRT77, KRT78, KRT80, KRT82, KRT85, KRT9, KYAT3, LANCL1, LARP1, LGALS3BP, LIN28A, LIN28B, LIN7A, LRPPRC, LRRC15, LRRC47,
LRRC59, LRRK2, LSM14B, LSM2, LTV1, LUC7L, LUC7L2, LUC7L3, LYAR, MAP1A, MAP1B, MAP1LC3A, MAP1S, MAP4, MAP7D1, MARK2, MARS1, MAT2A, MATR3, MCCC2, MCM3, MDH2, METTL16, MFAP2, MIF,
MOGS, MORF4L2, MOV10, MPG, MPHOSPH10, MPP2, MRM1, MRPL11, MRPL22, MRPS11, MRPS14, MRPS2, MRPS22, MRPS23, MRPS9, MSH6, MSI2, MTAP, MTHFD1, MTHFD1L, MTPN, MYBBP1A, MYCBP2, MYO1B, NAP1L1,
NAP1L4, NBR1, NCBP1, NCOA5, NEDD4, NEDD8, NEK1, NEK9, NFKB1, NIPSNAP1, NIPSNAP2, NME1, NOC3L, NOM1, NONO, NOP2, NOP9, NPM1, NSD2, NSMAF, NSUN2, NSUN4, NUCLEOLIN, NUDT1, NUDT21,
NUP210, NUP214, NUP88, NXF1, OAT, P4HB, PABPC1, PABPC4, PABPN1, PACS1, PAICS, PAIP2, PCMT1, PCNA, PDCD6, PDCD6IP, PDIA3, PDIA6, PDXK, PEBP1, PEF1, PEG10, PES1, PFN1, PFN2,
PHB1, PHB2, PHGDH, PKM, PKP1, PLOD1, PLOD3, PLRG1, POFUT2, POLDIP3, POLR1C, POLR2E, POLR3A, POLR3C, POLRMT, PPA1, PPIA, PPP1CC, PPP2R1A, PPP3CB, PRDX1, PRDX2, PRDX3, PRDX4, PRDX6,
PRKAR2A, PRKCI, PRKDC, PRMT1, PRPF19, PRPF31, PRPF38B, PRPF39, PRPF6, PRPH, PSMB5, PSPC1, PTBP1, PUF60, PURA, PWP1, PYGL, RAB11FIP5, RAE1, RAMAC, RANBP2, RANBP6, RASSF1, RASSF5, RBBP4,
RBBP6, RBM10, RBM12B, RBM14, RBM15, RBM15B, RBM22, RBM28, RBM3, RBM34, RBM39, RBM4B, RBMX, RBMXL2, RBPMS, RCBTB1, RCC2, RCN2, RFC1, RFC2, RFC4, RNASEH1, RNF2, RNMT, RNPS1,
RO60, RPA1, RPA2, RPA3, RPL10, RPL10A, RPL10L, RPL11, RPL12, RPL13, RPL13A, RPL14, RPL15, RPL17, RPL18, RPL18A, RPL19, RPL21, RPL22, RPL23, RPL23A, RPL24, RPL26, RPL26L1, RPL27,
RPL27A, RPL28, RPL3, RPL30, RPL31, RPL32, RPL34, RPL35, RPL35A, RPL36, RPL38, RPL4, RPL5, RPL6, RPL7, RPL7A, RPL8, RPLP0, RPLP1, RPLP2, RPS10, RPS11, RPS13, RPS14, RPS15A,
RPS16, RPS17, RPS18, RPS19, RPS2, RPS20, RPS23, RPS24, RPS25, RPS26, RPS29, RPS3, RPS3A, RPS4X, RPS4Y1, RPS5, RPS6, RPS6KB2, RPS7, RPS8, RPS9, RPTN, RPUSD2, RRP1, RSL1D1,
RTCA, RTCB, RTRAF, RUVBL1, RUVBL2, S100A9, SAFB, SAFB2, SAMHD1, SART1, SDHA, SEC23A, SEC23B, SEC24B, SEC24C, SEC61A1, SERBP1, SERPINB3, SERPINH1, SET, SF3A1, SF3A2, SF3B2, SF3B3, SF3B4,
SFPQ, SGPL1, SIRT7, SLC25A13, SLC25A3, SLC25A5, SLC25A6, SLIRP, SMARCA4, SMARCB1, SMARCC1, SMARCC2, SMC1A, SNRNP200, SNRNP27, SNRNP70, SNRPA, SNRPB, SNRPC, SNRPD1, SNRPD2, SNRPD3, SNRPE, SNRPF, SNRPG,
SPATS2L, SPTAN1, SPTBN1, SQSTM1, SRP14, SRP9, SRPX, SRRM2, SRRT, SRSF1, SRSF10, SRSF11, SRSF2, SRSF3, SRSF4, SRSF5, SRSF6, SRSF7, SRSF9, SSB, SSBP1, SSR4, STAU1, STBD1, STIP1,
STK3, STK4, STRAP, SYNCRIP, TAF15, TARDBP, TBC1D2B, TCP1, TECR, TFAM, TFB2M, TFG, TFPI, TGM1, TGM3, THAP1, THOC6, TIA1, TIAL1, TIMM50, TLN1, TMC1, TMEM160, TMEM214, TNRC6B,
TOP1, TPR, TRA2A, TRAP1, TRIM21, TRIM28, TRIM41, TRIM45, TRIM56, TRMT2A, TSLIG2, TSLIG3A, TSLIG3B, TSLIG3C, TSR2, TTBK2, TUBA1C, TUBA3C, TUBA4A, TUBB, TUBB1, TUBB2A, TUBB4B, TUFM, TUT4,
TXN, U2AF1, U2AF2, UBA5, UBA52, UBC, UBE2L3, UNC80, USP10, USP39, VIM, VSIG8, WBP2, WDR5, WDR62, WDR77, XRCC5, XRCC6, XRN2, YAE1, YBX1, YBX3, YLPM1, YWHAE, YWHAZ,
ZC3HAV1, ZCCHC8, ZFP91, ZNF326, ZNF346, ZNF638, ZNF787

Gene list: STRBP
spermatid perinuclear RNA binding protein.  (NCBI Entrez Gene Database, 55342)
Link: http://www.ncbi.nlm.nih.gov/gene/55342
